Organism: Homo sapiens
Source: Probes & Drugs

Targets (4):
- GRM2 (glutamate metabotropic receptor 2): agonist; biochemical pActivity 6.9; cellular pActivity 7.96
- GRM3 (glutamate metabotropic receptor 3): biochemical pActivity 7.16
- GRM6 (glutamate metabotropic receptor 6): agonist; biochemical pActivity 5.5; cellular pActivity 5.49
- GRM8 (glutamate metabotropic receptor 8): agonist; biochemical pActivity 5.1; cellular pActivity 4.94

Compound: EGLUMETAD
